Organism: Mus musculus
Source: Enrichr library Allen Brain Atlas 10x scRNA 2021
Set type: marker genes of a cell type
Resource: https://portal.brain-map.org/

Up-regulated or higher (130):
- Tmem151b (transmembrane protein 151B)
- Nt5m (5',3'-nucleotidase, mitochondrial)
- Lamtor4 (late endosomal/lysosomal adaptor, MAPK and MTOR activator 4)
- GM45881
- Paqr4 (progestin and adipoQ receptor family member IV)
- Zfp641 (zinc finger protein 641)
- Extl2 (exostosin-like glycosyltransferase 2)
- Clip4 (CAP-GLY domain containing linker protein family, member 4)
- Vwa8 (von Willebrand factor A domain containing 8)
- Smim45 (small integral membrane protein 45)
- Cux1 (cut-like homeobox 1)
- Diras1 (DIRAS family, GTP-binding RAS-like 1)
- Ndufb11 (NADH:ubiquinone oxidoreductase subunit B11)
- Adarb1 (adenosine deaminase, RNA-specific, B1)
- Man1c1 (mannosidase, alpha, class 1C, member 1)
- Ndufaf2 (NADH:ubiquinone oxidoreductase complex assembly factor 2)
- Fmn1 (formin 1)
- Cerk (ceramide kinase)
- Etv6 (ets variant 6)
- Dmac2 (distal membrane arm assembly complex 2)
- Itsn1 (intersectin 1 (SH3 domain protein 1A))
- Timm8a1 (translocase of inner mitochondrial membrane 8A1)
- Rims4 (regulating synaptic membrane exocytosis 4)
- Dexi (dexamethasone-induced transcript)
- Rnd2 (Rho family GTPase 2)
- Kcnk1 (potassium channel, subfamily K, member 1)
- Fkbp3 (FK506 binding protein 3)
- Tsc22d3 (TSC22 domain family, member 3)
- Nacc2 (nucleus accumbens associated 2, BEN and BTB (POZ) domain containing)
- Uqcrb (ubiquinol-cytochrome c reductase binding protein)
- Ndufa12 (NADH:ubiquinone oxidoreductase subunit A12)
- Bcat1 (branched chain aminotransferase 1, cytosolic)
- Trnp1 (TMF1-regulated nuclear protein 1)
- Acsl6 (acyl-CoA synthetase long-chain family member 6)
- Trak1 (trafficking protein, kinesin binding 1)
- Lancl1 (LanC (bacterial lantibiotic synthetase component C)-like 1)
- Vamp1 (vesicle-associated membrane protein 1)
- Bola3 (bolA family member 3)
- Gars1 (glycyl-tRNA synthetase 1)
- Ndufs5 (NADH:ubiquinone oxidoreductase core subunit S5)
- Kcna1 (potassium voltage-gated channel, shaker-related subfamily, member 1)
- mt-Atp8 (ATP synthase 8, mitochondrial)
- Mrpl12 (mitochondrial ribosomal protein L12)
- Tstd3 (thiosulfate sulfurtransferase (rhodanese)-like domain containing 3)
- Slc25a28 (solute carrier family 25, member 28)
- mt-Nd1 (NADH dehydrogenase 1, mitochondrial)
- Mrpl42 (mitochondrial ribosomal protein L42)
- Fundc2 (FUN14 domain containing 2)
- Ankrd34b (ankyrin repeat domain 34B)
- mt-Nd2 (NADH dehydrogenase 2, mitochondrial)
- Ndufa11 (NADH:ubiquinone oxidoreductase subunit A11)
- Zfp398 (zinc finger protein 398)
- Vegfb (vascular endothelial growth factor B)
- Kcnk3 (potassium channel, subfamily K, member 3)
- Ttc39b (tetratricopeptide repeat domain 39B)
- Dcbld2 (discoidin, CUB and LCCL domain containing 2)
- Eprs1 (glutamyl-prolyl-tRNA synthetase 1)
- Esrrg (estrogen-related receptor gamma)
- mt-Co2 (cytochrome c oxidase II, mitochondrial)
- Kcnc1 (potassium voltage gated channel, Shaw-related subfamily, member 1)
- Lgi2 (leucine-rich repeat LGI family, member 2)
- Fez1 (fasciculation and elongation protein zeta 1)
- Kcnip2 (Kv channel-interacting protein 2)
- Phlda1 (pleckstrin homology like domain, family A, member 1)
- Mrpl34 (mitochondrial ribosomal protein L34)
- Elapor2 (endosome-lysosome associated apoptosis and autophagy regulator family member 2)
- Lnx1 (ligand of numb-protein X 1)
- Lsm4 (LSM4 homolog, U6 small nuclear RNA and mRNA degradation associated)
- Auh (AU RNA binding protein/enoyl-coenzyme A hydratase)
- Uqcc5 (ubiquinol-cytochrome c reductase complex assembly factor 5)
- Grk3 (G protein-coupled receptor kinase 3)
- Dnajc27 (DnaJ heat shock protein family (Hsp40) member C27)
- Cox6a2 (cytochrome c oxidase subunit 6A2)
- Herpud1 (homocysteine-inducible, endoplasmic reticulum stress-inducible, ubiquitin-like domain member 1)
- Atp5f1c (ATP synthase F1 subunit gamma)
- Cemip (cell migration inducing protein, hyaluronan binding)
- Retreg1 (reticulophagy regulator 1)
- Ank1 (ankyrin 1, erythroid)
- Ldhb (lactate dehydrogenase B)
- Kctd17 (potassium channel tetramerisation domain containing 17)
- Klf3 (Kruppel-like transcription factor 3 (basic))
- Miga2 (mitoguardin 2)
- Nfyc (nuclear transcription factor-Y gamma)
- Acsl3 (acyl-CoA synthetase long-chain family member 3)
- Coprs (coordinator of PRMT5, differentiation stimulator)
- Kdg4 (alpha-ketoglutarate dehydrogenase subunit 4)
- Kcnc3 (potassium voltage gated channel, Shaw-related subfamily, member 3)
- Ccdc184 (coiled-coil domain containing 184)
- Cdk16 (cyclin dependent kinase 16)
- Ppip5k2 (diphosphoinositol pentakisphosphate kinase 2)
- Park7 (Parkinson disease (autosomal recessive, early onset) 7)
- Pdhb (pyruvate dehydrogenase (lipoamide) beta)
- Fgf9 (fibroblast growth factor 9)
- Rnf144b (ring finger protein 144B)
- Sirt3 (sirtuin 3)
- Scrt1 (scratch family zinc finger 1)
- Runx2 (runt related transcription factor 2)
- Fabp3 (fatty acid binding protein 3, muscle and heart)
- mt-Atp6 (ATP synthase 6, mitochondrial)
- GM28285
- Slc25a5 (solute carrier family 25 (mitochondrial carrier, adenine nucleotide translocator), member 5)
- Pxk (PX domain containing serine/threonine kinase)
- Kazn (kazrin, periplakin interacting protein)
- Man2a2 (mannosidase 2, alpha 2)
- Krt222 (keratin 222)
- Dock7 (dedicator of cytokinesis 7)
- Btbd3 (BTB domain containing 3)
- Idh3b (isocitrate dehydrogenase 3 (NAD+) beta)
- Slc3a2 (solute carrier family 3 (activators of dibasic and neutral amino acid transport), member 2)
- Ndufv2 (NADH:ubiquinone oxidoreductase core subunit V2)
- Slc38a2 (solute carrier family 38, member 2)
- Fmc1 (formation of mitochondrial complex V assembly factor 1)
- Ddit3 (DNA-damage inducible transcript 3)
- Gpr176 (G protein-coupled receptor 176)
- Ro60 (Ro60, Y RNA binding protein)
- Lrrc4 (leucine rich repeat containing 4)
- Wwp1 (WW domain containing E3 ubiquitin protein ligase 1)
- Zfp385a (zinc finger protein 385A)
- Gabrd (gamma-aminobutyric acid (GABA) A receptor, subunit delta)
- Cyc1 (cytochrome c-1)
- Cdc42ep3 (CDC42 effector protein 3)
- Afap1 (actin filament associated protein 1)
- Pvalb (parvalbumin)
- Bckdhb (branched chain ketoacid dehydrogenase E1, beta polypeptide)
- Capn2 (calpain 2)
- Kcnab3 (potassium voltage-gated channel, shaker-related subfamily, beta member 3)
- Hapln4 (hyaluronan and proteoglycan link protein 4)
- Pacsin2 (protein kinase C and casein kinase substrate in neurons 2)
- Gm13629 (predicted gene 13629)
- Idnk (IDNK gluconokinase)

Down-regulated or lower (45):
5730522E02Rik, A230006K03Rik, Ahi1, Aplp1, Asic2, Atp8a1, Cacna1e, Cacna2d3, Caln1, Camk4, Camkv, Cdk14, Celf5, Chl1, Cnih2, Cplx2, Csmd3, Ctxn1, Dync1i1, Gabrb1, Gap43, Gas7, GM26848, Grid1, Grid2,
Hmgb1, Ids, Lgi1, Lingo2, Lrrtm4, Mad1l1, Marcks, Ncam2, Nfib, Pcsk2, Pgrmc1, Ptprn, Ralyl, Rbfox3, Ryr2, Scn2a, Smim48, Snca, Spag5, Syt16

Gene list: Mouse 114 Pvalb
